Organism: Homo sapiens
Source: Human Phenotype Ontology gene annotations

Genes with this phenotype in their diseases (31):
- IGHG1 (immunoglobulin heavy constant gamma 1 (G1m marker)): Systemic lupus erythematosus (ORPHA:536, occasional)
- BANK1 (B cell scaffold protein with ankyrin repeats 1): Systemic lupus erythematosus (ORPHA:536, occasional)
- ITGAM (integrin subunit alpha M): Systemic lupus erythematosus (ORPHA:536, occasional)
- FCGR2B (Fc gamma receptor IIb): Systemic lupus erythematosus (ORPHA:536, occasional)
- STAT4 (signal transducer and activator of transcription 4): Systemic lupus erythematosus (ORPHA:536, occasional)
- UBE2L3 (ubiquitin conjugating enzyme E2 L3): Systemic lupus erythematosus (ORPHA:536, occasional)
- HLA-DRB1 (major histocompatibility complex, class II, DR beta 1): Systemic lupus erythematosus (ORPHA:536, occasional)
- TLR7 (toll like receptor 7): Systemic lupus erythematosus (ORPHA:536, occasional)
- IRF5 (interferon regulatory factor 5): Systemic lupus erythematosus (ORPHA:536, occasional)
- IRAK1 (interleukin 1 receptor associated kinase 1): Systemic lupus erythematosus (ORPHA:536, occasional)
- PTPN22 (protein tyrosine phosphatase non-receptor type 22): Systemic lupus erythematosus (ORPHA:536, occasional)
- TNFAIP3 (TNF alpha induced protein 3): Systemic lupus erythematosus (ORPHA:536, occasional)
- PDCD1 (programmed cell death 1): Systemic lupus erythematosus (ORPHA:536, occasional)
- C4A (complement C4A (Chido/Rodgers blood group)): Systemic lupus erythematosus (ORPHA:536, occasional)
- TREX1 (three prime repair exonuclease 1): Systemic lupus erythematosus (ORPHA:536, occasional)
- FCGR3B (Fc gamma receptor IIIb): Systemic lupus erythematosus (ORPHA:536, occasional)
- IL10 (interleukin 10): Systemic lupus erythematosus (ORPHA:536, occasional)
- CTLA4 (cytotoxic T-lymphocyte associated protein 4): Systemic lupus erythematosus (ORPHA:536, occasional)
- SPP1 (secreted phosphoprotein 1): Systemic lupus erythematosus (ORPHA:536, occasional)
- TNFSF4 (TNF superfamily member 4): Systemic lupus erythematosus (ORPHA:536, occasional)
- TNIP1 (TNFAIP3 interacting protein 1): Systemic lupus erythematosus (ORPHA:536, occasional)
- DNASE1 (deoxyribonuclease 1): Systemic lupus erythematosus (ORPHA:536, occasional)
- ETS1 (ETS proto-oncogene 1, transcription factor): Systemic lupus erythematosus (ORPHA:536, occasional)
- C4B (complement C4B (Chido/Rodgers blood group)): Systemic lupus erythematosus (ORPHA:536, occasional)
- JAZF1 (JAZF zinc finger 1): Systemic lupus erythematosus (ORPHA:536, occasional)
- SERPING1 (serpin family G member 1): Hereditary angioedema type 1 (ORPHA:100050, frequent)
- CR2 (complement C3d receptor 2): Systemic lupus erythematosus (ORPHA:536, occasional)
- BLK (BLK proto-oncogene, Src family tyrosine kinase): Systemic lupus erythematosus (ORPHA:536, occasional)
- PXK (PX domain containing serine/threonine kinase like): Systemic lupus erythematosus (ORPHA:536, occasional)
- MECP2 (methyl-CpG binding protein 2): Systemic lupus erythematosus (ORPHA:536, occasional)
- KIAA0319L (KIAA0319 like): Systemic lupus erythematosus (ORPHA:536, occasional)

Further genes annotated to more specific terms (198):
AP4M1, CHMP2B, TSPOAP1, DLAT, RNU4-2, VPS13A, GFM2, CLDN10, AP4S1, SIM1, ATRX, UBQLN2, FBLN1, DDC, SLC12A5, SPEN, MSL2, IKZF1, SLC25A12, SERAC1, ERBB4, ATP1A3, SATB1, POLR3A, PFN1,
SQSTM1, MED12, SLC9A6, NEXMIF, FOXP2, FGFR2, ZC4H2, GABRA1, OPTN, FOXP1, PTS, POLR3B, MATR3, RSRC1, FGFR3, RAB11B, FBXO28, GLT8D1, ANXA11, INPP4A, DAO, HDAC4, QDPR, GPT2, ANG,
DLK1, SNAPC4, VAPB, PPFIA3, PRPH, TREM2, STRADA, SLC12A2, CHRM3, UBE3A, TP63, CCNF, MEG3, MRE11, PCDH19, ATP10A, MBD5, SCN2A, P2RY11, ATXN7L3, ZEB2, SATB2, RTL1, AP4B1, RNU2-2,
GRIN2A, MAGEL2, PI4KA, HNRNPA1, CHCHD10, SPTSSA, LBR, EDARADD, NEFH, CAMTA1, SCN1A, GABRG2, GRIK2, LMNB2, KIF15, PIGL, HIVEP2, SOD1, EXTL3, FIG4, KLHL20, PDE10A, MOG, CCR6, MED27,
PMP22, SPTBN1, VCP, TASP1, PCGF2, TBK1, NONO, ADGRG1, CACNA1I, HERC1, LNPK, HPDL, FOXG1, POU3F3, CCN2, ARX, ATP6AP2, MTHFS, TBX1, SLC9A7, LRP12, ZNF365, ITPR1, GNS, HLA-DQB1,
HCRT, CHAMP1, NTNG2, VAC14, NOTCH3, TARDBP, ELOVL1, ALDH3A2, CAV1, TTI1, SLC1A4, SPART, ELFN1, FUS, OCA2, SETD5, DNM1L, GTF3C3, GSN, PLD4, NAXD, SHMT2, CFAP410, NOD2, KIF7,
KICS2, TUBB2B, TH, UNC13A, SCN1B, SMARCA2, ALS2, DEAF1, PRPS1, GLE1, ATP7B, HNRNPH2, TANGO2, NALCN, ANKLE2, ZBTB11, KCNC2, GCH1, ATXN2, GRIN2D, CLDN11, KDM6B, NRXN1, PTPA, TAF4,
EIF2S3, PAK3, GABBR2, SCN9A, HLA-B, AP4E1, DCTN1, UGGT1, CERT1, SLC16A2, FGF10, SH3TC2, MOCS3, NAA20, NFIX, SNRPN, BCORL1, PLA2G6, TAF15, SRPX2, NEK1, SYNGAP1, CTSH

Phenotype: Abnormality of salivation
Identifier: HP:0100755
Synonyms: Abnormal spit
Parent terms: is a Abnormal oral physiology
Child terms with annotated genes: Xerostomia (53); Drooling (173); Excessive salivation (14)
